Organism: Homo sapiens
Source: Enrichr library Enrichr Submissions TF-Gene Coocurrence
Set type: genes that most often occur with a transcription factor in gene lists submitted by users
Resource: http://amp.pharm.mssm.edu/Enrichr

Genes (299):
ACTB, ACTN1, AHNAK, ANLN, ANXA1, ANXA2, ARHGAP11A, ASF1B, ASNS, ASPM, ATAD2, AURKA, AURKB, BHLHE40, BIRC5, BLM, BRCA1, BRIP1, BUB1, BUB1B, CCNA2, CCNB1, CCNB2, CCNE1, CCNE2,
CCNF, CDC20, CDC25C, CDC45, CDC6, CDCA2, CDCA3, CDCA5, CDCA7, CDCA8, CDK1, CDKN1A, CDKN3, CDT1, CENPA, CENPE, CENPF, CENPH, CENPI, CENPK, CENPM, CENPN, CENPU, CENPW, CEP55,
CFL1, CHAF1A, CHAF1B, CHEK1, CHEK2, CIT, CKAP2, CKAP2L, CKS1B, CKS2, CLSPN, COL1A1, CXCL10, DDR2, DEPDC1, DEPDC1B, DHFR, DLC1, DLGAP5, DPYSL2, DTL, E2F2, E2F7, E2F8, ECT2,
EEF1A1, EGR1, ENO1, EPRS1, ERCC6L, ESCO2, ESPL1, EXO1, EZH2, FABP5, FANCA, FANCI, FBXO5, FEN1, FLNB, FN1, FOS, FOXM1, FSCN1, GAPDH, GDF15, GINS1, GINS2, GMNN, GTSE1,
H1-0, H1-2, H1-3, H1-4, H1-5, H2AC11, H2AC12, H2AC13, H2AC15, H2AC16, H2AC20, H2AC21, H2AC4, H2AC6, H2AC7, H2AC8, H2AX, H2AZ1, H2BC11, H2BC12, H2BC13, H2BC14, H2BC15, H2BC3, H2BC4,
H2BC6, H2BC7, H2BC8, H2BC9, H2BP2, H3C1, H3C10, H3C11, H3C2, H3C3, H3C4, H3C6, H3C7, H3C8, H4C1, H4C11, H4C12, H4C14, H4C16, H4C2, H4C3, H4C4, H4C6, H4C8, H4C9,
HELLS, HJURP, HMGA1, HMGB2, HMGB3, HMGN2, HMMR, HMOX1, HNRNPA1, HNRNPAB, HOOK1, HOOK2, HSP90AA1, HSP90AB1, HSPA5, HSPA8, HSPB1, HSPD1, INCENP, IQGAP3, KIF11, KIF14, KIF15, KIF18A, KIF18B,
KIF20A, KIF20B, KIF22, KIF23, KIF2C, KIF4A, KIFC1, KNL1, KNTC1, KPNA2, LDHA, LGALS1, LMNA, LMNB1, LOXL2, LRIG1, MAD2L1, MARCKSL1, MCM10, MCM2, MCM3, MCM4, MCM5, MCM6, MCM7,
MELK, MKI67, MRPS12, MRPS7, MT2A, MTHFD2, MYBL2, MYC, NASP, NCAPD2, NCAPG, NCAPG2, NCAPH, NCOA3, NDC80, NEIL3, NEK2, NES, NPM1, NUCLEOLIN, NUF2, NUSAP1, OIP5, ORC1, PARP1,
PBK, PCDHB16, PCNA, PHGDH, PIMREG, PKM, PLK1, PLK4, POLQ, POLR1B, PRC1, PRG2, PRIM1, PRR11, PSAT1, PSRC1, PTTG1, PXDN, RACGAP1, RAD51, RAD51AP1, RAN, RFC4, RRM1, RRM2,
S100A6, SACK1D, SERPINB8, SGK1, SGO1, SGO2, SHCBP1, SKA1, SKA3, SLC2A1, SLC7A5, SMC2, SMC4, SPAG5, SPC24, SPC25, SPP1, STIL, STMN1, TACC3, TCF19, TFRC, TGFBI, THBS1, TINAGL1,
TK1, TMPO, TNC, TOP2A, TPX2, TRIP13, TROAP, TTK, TUBA1B, TUBA1C, TUBA4A, TUBB, TUBB2A, TUBB2B, TUBB4B, TUBB6, TXNIP, TYMS, UBE2C, UBE2T, UHRF1, VIM, WDHD1, ZWINT

Gene set: HIST1H1A
